Organism: Gallus gallus
Source: Gene Ontology annotations
Aspect: biological process
Evidence codes: IEA electronic annotation

Genes annotated directly (1):
- SBNO2 (strawberry notch homolog 2): involved in, IEA

GO term: cellular response to interleukin-11
Any process that results in a change in state or activity of a cell (in terms of movement, secretion, enzyme production, gene expression, etc.) as a result of an interleukin-11 stimulus.
Identifier: GO:0071348
Synonyms: cellular response to IL-11
Parent terms: is a response to interleukin-11; is a cellular response to cytokine stimulus
